Gene list: establishment of spindle orientation (GO:0051294)
Species: Danio rerio
Database: FishEnrichr library GO Biological Process 2018
Set type: genes annotated to a Gene Ontology biological process

Genes (19):
antxr2a, bccip, hoxb1b, ift88, llgl1, llgl2, nde1, ndel1a, ndel1b, odad3, pafah1b1a, pafah1b1b, prickle1a, prkci, scrib, spdl1, vangl2, wnt11, wtip
